# positive regulation of wound healing, spreading of epidermal cells

Organism: Mus musculus
Source: Gene Ontology annotations
Aspect: biological process
Evidence codes: IEA electronic annotation; ISO sequence orthology

Any process that activates or increases the frequency, rate or extent of wound healing, spreading of epidermal cells.

Genes annotated directly: involved in, IEA; ISO (4):
Fermt1, Fermt2, Mtor, Rreb1

Identifier: GO:1903691
Synonyms: up regulation of wound healing, spreading of epidermal cells; up-regulation of wound healing, spreading of epidermal cells; upregulation of wound healing, spreading of epidermal cells
Parent terms: is a positive regulation of cell migration; is a positive regulation of wound healing; is a regulation of wound healing, spreading of epidermal cells
Regulates: positively regulates wound healing, spreading of epidermal cells
